determination
Homo sapiens, Harmonizome dataset GeneRIF Biological Term Annotations

Set type: biological term
Association: gene-biological term associations from literature-supported statements describing functions of genes
Measurement: association by literature curation

Genes (447):
ABCB1, ABCC1, ABCC11, ABCG2, ABCG8, ABL1, ACE, ACVRL1, ADA, ADAMTS18, ADAMTS2, ADH5, ADIPOQ, ADRB2, AFF1, AFP, AGO2, AGRN, AGXT, AHSP, AIP, AKR1C4, AKR1D1, AKT1, ALB,
ALDH2, ALOX5, AMH, ANK1, ANXA2, APLN, APLNR, APOA5, APOBEC1, APOC3, APOE, APP, APRT, AQP7, AR, ARHGEF3, ASXL1, ATM, ATP1A1, AVP, AVPR1B, BAGE, BAX, BCL2, BCL6,
BCOR, BIRC5, BMP2, BRAF, BRCA1, BRINP1, BTD, BUB1, BUB1B, C1GALT1, C3, C3AR1, C4A, C5AR1, CACNA1C, CALCA, CALR, CASP3, CASR, CCAR2, CCL18, CCL26, CCND1, CCNE1, CCNT1,
CD109, CD14, CD164, CD27, CD34, CD38, CD4, CD44, CD82, CDC42, CDCA4, CDH1, CDH5, CDKN1A, CDKN2A, CEBPD, CEL, CELF2, CELF4, CER1, CFLAR, CFTR, CGA, CHEK2, CHGA,
CHIT1, CHM, CKBE, CLSPN, COL1A1, CP, CPEB3, CRP, CSF3R, CST3, CTNNB1, CTPS1, CTPS2, CTSB, CTSD, CXCL11, CXCL5, CXCL8, CXCR1, CYP1A1, CYP1A2, CYP24A1, CYP2D6, CYP3A4, DACH1,
DBT, DDX1, DKC1, DKK1, DLG4, DMD, DPY30, E2F2, E2F3, ECI1, EDN1, EDNRB, EGFR, EIF1AX, EIF5B, ELANE, ENG, ERBB2, ERCC1, ESR1, ESRRG, F10, F3, F8, F9,
FANCA, FASLG, FEN1, FGA, FGF2, FGF9, FGFR4, FLT3, FN1, FOXC1, FOXM1, FOXP1, FOXP3, FSHB, FXYD1, FXYD3, FXYD4, G6PD, GAGE1, GCG, GCH1, GFAP, GH1, GHR, GHRL,
GHSR, GJA3, GJA4, GLP1R, GNB3, GPX3, GREM1, GRHL2, GRP, GSTP1, GZMB, H6PD, HAMP, HBB, HDAC1, HEXIM1, HLA-DQA1, HLA-DRB1, HMGB1, HMGCL, HMOX1, HP, HSD11B2, HSPA1B, ID2,
IDE, IDH1, IDH2, IFNL3, IGF1, IGF2, IGFBP1, IGFBP2, IGFBP3, IGFBP6, IGHMBP2, IKBKB, IL10, IL18, IL1B, IL4, IL6, IL6R, INHBA, INHBB, IRF4, ITGA1, ITGB1, ITGB3, JAK2,
JUN, KAT8, KCNH2, KIF11, KIF3A, KIF5A, KIN, KIR2DS4, KIR3DL2, KIT, KITLG, KLF4, KLKB1, KMT2A, KRAS, L3MBTL2, LAMP1, LEF1, LEP, LETMD1, LGALS3, LGALS4, LMNA, LYPLA1, MAGEA1,
MAGEA3, MAP3K1, MAP3K7, MAPK1, MAPK14, MB, MBD1, MBL2, MBP, MC1R, MEF2C, MEN1, MGMT, MICA, MICB, MIR137, MIR21, MIRLET7G, MKI67, MLLT1, MME, MMP13, MMP2, MMP3, MMP9,
MORC3, MPO, MTA3, MTDH, MTHFR, MUC1, MVP, MX1, MYCN, MYOD1, NAGS, NAMPT, NAT2, NEFH, NETO2, NFIC, NGB, NHERF2, NKX2-2, NMNAT1, NOS2, NOS3, NOTCH1, NPM1, NPPB,
NPY4R, NR3C1, NR3C2, NR4A2, NRL, NUTM1, P2RX7, P2RY12, PADI6, PAEP, PAFAH1B1, PAH, PARP1, PARP2, PARP9, PAX5, PAX6, PAXIP1, PDGFB, PDGFC, PDHX, PGR, PI4KB, PIBF1, PIK3R2,
PINX1, PITX3, PLA2G2A, PLAGL1, PLAU, PLCB1, PLPP1, PON1, PPARG, PPP5C, PREP, PRKCA, PRKCD, PRKDC, PROX1, PRTN3, PSAP, PTGS1, PTTG1, RAB27A, RAF1, RB1, RENBP, RET, RHCE,
RHD, RHOA, RHOB, RIGI, ROCK1, RPA1, RPA2, RPS6KA2, RSPO1, RUNX1, RUNX1T1, RUNX2, S100B, SATB1, SCNN1A, SELL, SELP, SELPLG, SERPINB5, SFN, SGMS2, SHH, SIRT1, SLC17A3, SLC30A8,
SLC38A1, SLC4A1, SLC5A4, SLC6A4, SMOC2, SOD2, SOX1, SOX11, SOX9, SRY, SSTR2, SSTR3, SSTR5, STAT6, STYXL2, SULT4A1, TANK, TARDBP, TAS1R1, TAS1R3, TCF7L2, TERC, TERT, TET2, TF,
TFF1, TFPI, TFRC, TGFB1, TGFB3, TGFBR3, THBD, TIMP1, TIMP2, TLR4, TNF, TNFRSF11A, TNFRSF12A, TNFRSF1B, TNFRSF9, TNFSF11, TNNI3, TOP2A, TP53, TP53AIP1, TPH2, TRIM50, TUBB3, TWIST1, UCP3,
UGT1A, UMPS, VASP, VDR, VEGFA, VKORC1, VSIG4, VWF, WDR5, WFDC2, WNK1, WNT16, WNT5A, WNT7A, WT1, XBP1, XRCC5, XRCC6, YBX1, YWHAZ, ZAP70, ZFP42
